microRNA family (representative): cel-miR-243-5p
Species: Caenorhabditis elegans
Database: TargetScan Worm 6.2
Method: predicted from conserved seed matches in 3' UTRs; 8mer sites are usually the strongest, then 7mer-m8 and 7mer-A1

Predicted targets with a conserved site (21):
acs-16, C05E11.3, C14B9.10, clik-1, cts-1, dgk-5, F39H2.3, gei-13, lin-26, lon-1, mlc-1, pqn-35, R06A10.1, smap-1, T19C3.4, trcs-2, ttn-1, unc-89, vang-1, Y39A1A.21, ZC404.1
